GO term: regulation of transcription elongation by RNA polymerase II
Species: Rattus norvegicus
Database: Gene Ontology annotations
Description: Any process that modulates the frequency, rate or extent of transcription elongation, the extension of an RNA molecule after transcription initiation and promoter clearance by the addition of ribonucleotides, catalyzed by RNA polymerase II.
Identifier: GO:0034243
Synonyms: regulation of RNA elongation from RNA polymerase II promoter; regulation of transcription elongation from RNA polymerase II promoter
Parent terms: is a regulation of DNA-templated transcription elongation
Regulates: regulates transcription elongation by RNA polymerase II
Child terms with annotated genes: positive regulation of transcription elongation by RNA polymerase II (30); negative regulation of transcription elongation by RNA polymerase II (20)
Aspect: biological process
Evidence codes: IEA electronic annotation; IMP mutant phenotype; ISO sequence orthology

Genes annotated directly (1):
- Ercc6 (ERCC excision repair 6, chromatin remodeling factor): involved in, IMP PMID:31644904

Genes annotated directly: involved in, IEA; ISO (10):
- Ints3 (integrator complex subunit 3)
- Wdr43 (WD repeat domain 43)
- Ints14 (integrator complex subunit 14)
- Zmynd11 (zinc finger, MYND-type containing 11)
- Ints5 (integrator complex subunit 5)
- Ints6 (integrator complex subunit 6)
- Ints1 (integrator complex subunit 1)
- Eaf1 (ELL associated factor 1)
- Ints13 (integrator complex subunit 13)
- Ints15 (integrator complex subunit 15)

Genes annotated directly: involved in, ISO (12):
- Ints11 (integrator complex subunit 11)
- Ppp2r1a (protein phosphatase 2 scaffold subunit A alpha)
- Ints9 (integrator complex subunit 9)
- Tox4 (TOX high mobility group box family member 4)
- Ints2 (integrator complex subunit 2)
- Ints7 (integrator complex subunit 7)
- Ints12 (integrator complex subunit 12)
- Ppp2ca (protein phosphatase 2 catalytic subunit alpha)
- Ints10 (integrator complex subunit 10)
- Ints4 (integrator complex subunit 4)
- Eaf2 (ELL associated factor 2)
- Ints8 (integrator complex subunit 8)

Further genes annotated to more specific terms (46):
- Ezh2 (enhancer of zeste 2 polycomb repressive complex 2 subunit)
- Ell3 (elongation factor for RNA polymerase II 3)
- Ell (elongation factor for RNA polymerase II)
- Supt4h1 (SPT4 homolog, DSIF elongation factor subunit)
- Cdk13 (cyclin-dependent kinase 13)
- Pwwp2b (PWWP domain containing 2B)
- Ppp1r10 (protein phosphatase 1, regulatory subunit 10)
- Map2k1 (mitogen activated protein kinase kinase 1)
- Vhl (von Hippel-Lindau tumor suppressor)
- Ldb1 (LIM domain binding 1)
- Brd4 (bromodomain containing 4)
- Aff1 (ALF transcription elongation factor 1)
- Eloc (elongin C)
- Rnf168 (ring finger protein 168)
- Dab2 (DAB adaptor protein 2)
- Hexim1 (HEXIM P-TEFb complex subunit 1)
- Shh (sonic hedgehog signaling molecule)
- Ell2l1 (elongation factor for RNA polymerase II 2 like 1)
- Ccnk (cyclin K)
- Ppp1ca (protein phosphatase 1 catalytic subunit alpha)
- Nelfb (negative elongation factor complex member B)
- Cdc73 (cell division cycle 73)
- Cbx7 (chromobox 7)
- Wdr82 (WD repeat domain 82)
- Cdk9 (cyclin-dependent kinase 9)
- Nelfe (negative elongation factor complex member E)
- Ccnt2 (cyclin T2)
- Cdk12 (cyclin-dependent kinase 12)
- Rnf8 (ring finger protein 8)
- Ccnt1 (cyclin T1)
- Nelfcd (negative elongation factor complex member C/D)
- Ctnnb1 (catenin beta 1)
- Pwwp2a (PWWP domain containing 2A)
- Btbd18 (BTB domain containing 18)
- Sirt6 (sirtuin 6)
- Ikzf1 (IKAROS family zinc finger 1)
- Recql5 (RecQ like helicase 5)
- Supt5h (SPT5 homolog, DSIF elongation factor subunit)
- Cdkl5 (cyclin-dependent kinase-like 5)
- Nelfa (negative elongation factor complex member A)
- Zmynd8 (zinc finger, MYND-type containing 8)
- Eapp (E2F-associated phosphoprotein)
- Axin1 (axin 1)
- Parp1 (poly (ADP-ribose) polymerase 1)
- Hnrnpu (heterogeneous nuclear ribonucleoprotein U)
- Gtf2f1 (general transcription factor IIF subunit 1)
